Set: increased susceptibility to viral infection induced morbidity/mortality
Species: Mus musculus (genes given as human orthologs)
Database: Harmonizome dataset MPO Gene-Phenotype Associations
Description: increased likelihood that an organism will display the expected moribund state caused by a viral invasion or from components of or toxins produced by a virus (Mammalian Phenotype Ontology, MP_0009791)
Link: http://www.informatics.jax.org/searches/Phat.cgi?id=MP:0009791
Set type: phenotype
Association: gene-phenotype associations from phenotyping studies of knockout mice
Measurement: association by various assays depending on phenotype

Genes (30):
CCR2, CGAS, CXCR4, DHX58, FLT3, FOXN1, IFIT1B, IFIT2, IFITM3, IFNAR1, IFNG, IFNGR1, IL15, IL34, KCNJ8, MAVS, MMP9, MSR1, MX1, NCR1, PRF1, SARM1, SELENOK, SFN, STAT2,
STING1, TICAM1, TLR3, TLR4, TYK2
